Organism: Mus musculus
Source: Alliance of Genome Resources curated wild-type expression
Aspect: anatomical structure

Genes expressed here (1):
- Kif26a (kinesin family member 26A): (TS28, RNA in situ) PMID:41360914; (TS27, RNA in situ) PMID:41360914

Further genes annotated to more specific terms (3):
- Hspg2 (perlecan (heparan sulfate proteoglycan 2))
- Ngfr (nerve growth factor receptor (TNFR superfamily, member 16))
- Tnc (tenascin C)

Structure: nasal septum mucosa
Identifier: EMAPA:36028
Parent terms: part of nasal septum
Child terms with annotated genes: nasal septum lamina propria (3)
